Organism: Homo sapiens
Source: Harmonizome dataset GeneRIF Biological Term Annotations
Set type: biological term
Association: gene-biological term associations from literature-supported statements describing functions of genes
Measurement: association by literature curation

Genes (10):
- CREB1 (cAMP responsive element binding protein 1)
- MAPKAP1 (MAPK associated protein 1)
- NONO (non-POU domain containing octamer binding)
- TCL1A (TCL1 family AKT coactivator A)
- MTOR (mechanistic target of rapamycin kinase)
- TAF5L (TATA-box binding protein associated factor 5 like)
- AKT1 (AKT serine/threonine kinase 1)
- PTEN (phosphatase and tensin homolog)
- RICTOR (RPTOR independent companion of MTOR complex 2)
- CRTC2 (CREB regulated transcription coactivator 2)

Gene set: torc2
A protein complex that contains at least TOR (target of rapamycin) and Rictor (rapamycin-insensitive companion of TOR), or orthologs of, in complex with other signaling components. Mediates the phosphorylation and activation of PKB (also called AKT). In Saccharomyces, the complex contains Avo1p, Avo2p, Tsc11p, Lst8p, Bit61p, Slm1p, Slm2p, and Tor2p. (Gene Ontology, GO_0031932)
